Organism: Rattus norvegicus
Source: Rat Genome Database disease ontology annotations
Evidence codes: ISO sequence orthology

Genes annotated directly (1):
- Rpl13 (ribosomal protein L13): ISO from ClinVar PMID:23956136

Disease: Coxa Magna
Deformity of the hip characterized by enlargement and deformation of the FEMUR HEAD and FEMUR NECK, often with associated changes in the ACETABULUM. These changes may be secondary to other diseases (e.g. LEGG-PERTHES DISEASE; ARTHRITIS; HIP DISLOCATION, CONGENITAL) or TRAUMA.
Identifier: DOID:9006495
Synonyms: Coxa Magnas; Femoral Head Deformities; Femoral Head Deformity
Parent terms: is a bone disease
